Set: RESPONSE TO HEPATITIS C TREATMENT
Species: Homo sapiens
Database: Enrichr library GWAS Catalog 2025
Set type: genes mapped to variants associated with a trait
Resource: https://www.ebi.ac.uk/gwas

Genes (13):
AK9, ARHGEF10L, CWH43, DDRGK1, DNASE2B, EFCAB14, EPHA7, IFNL2, IFNL3, ITPA, OLFM1, SCG2, SLC22A3
